Organism: Canis lupus familiaris
Source: Gene Ontology annotations
Aspect: biological process
Further genes annotated only to more specific terms: 565
Evidence codes: IBA biological aspect of ancestor; IEA electronic annotation; ISS sequence or structural similarity

Genes annotated directly (1):
- IL4 (interleukin 4): involved in, ISS; IBA; IEA

Genes annotated directly: involved in, IEA (18):
- CD200 (CD200 molecule)
- SH2D1A (SH2 domain containing 1A)
- A0A8I3Q0E9
- DENND1B (DENN domain containing 1B)
- NFKBIZ (NFKB inhibitor zeta)
- PIANP (PILR alpha associated neural protein)
- LAG3 (lymphocyte activating 3)
- HCST (hematopoietic cell signal transducer)
- ENTPD7 (ectonucleoside triphosphate diphosphohydrolase 7)
- CD8B (CD8 subunit beta)
- CD22 (CD22 molecule)
- CD40 (CD40 molecule)
- VSIR (V-set immunoregulatory receptor)
- VAV1 (vav guanine nucleotide exchange factor 1)
- CSK (C-terminal Src kinase)
- SPPL2A (signal peptide peptidase like 2A)
- SPPL2B (signal peptide peptidase like 2B)
- SH2D1B (SH2 domain containing 1B)

Genes annotated directly: involved in, IBA; IEA (5):
- LOC607055 (angiopoietin-related protein 5-like)
- INPPL1 (inositol polyphosphate phosphatase like 1)
- SPN (sialophorin)
- PDCD1 (programmed cell death 1)
- INPP5D (inositol polyphosphate-5-phosphatase D)

Genes annotated directly: involved in, IBA (4):
CARD9 FGL1 CARD14 OTUD5

GO term: regulation of immune response
Any process that modulates the frequency, rate or extent of the immune response, the immunological reaction of an organism to an immunogenic stimulus.
Identifier: GO:0050776
Parent terms: is a regulation of immune system process; is a regulation of response to stimulus
Regulates: regulates immune response
Child terms with annotated genes: immune response-regulating signaling pathway (198); regulation of adaptive immune response (103); regulation of type 2 immune response (12); regulation of immune response to tumor cell (19); regulation of inflammatory response to antigenic stimulus (8); regulation of humoral immune response (24); regulation of eosinophil degranulation (3); regulation of neutrophil degranulation (4); regulation of memory T cell differentiation (2); regulation of innate immune response (270); regulation of T-helper cell differentiation (21); negative regulation of immune response (84); positive regulation of immune response (393); regulation of antigen receptor-mediated signaling pathway (42); regulation of Fc receptor mediated stimulatory signaling pathway (4); regulation of plasma cell differentiation (2); regulation of T cell activation via T cell receptor contact with antigen bound to MHC molecule on antigen presenting cell (2)
